# lissencephaly 4

Organism: Rattus norvegicus
Source: Alliance of Genome Resources disease annotations
Evidence codes: IEA electronic annotation

A microlissencephaly characterized by lissencephaly, severe brain atrophy, extreme microcephaly, and profound intellectual disability that has material basis in homozygous or compound heterozygous mutation in the NDE1 gene on chromosome 16p13.11.

Associated genes (1):
- Nde1 (nudE neurodevelopment protein 1): implicated via orthology, IEA based on NDE1 (Hsa)

Identifier: DOID:0112235
Synonyms: LIS4; lissencephaly 4 with microcephaly
Parent terms: is a autosomal recessive disease; is a microlissencephaly; is a intellectual disability; is a microcephaly
